# gga-miR-1676-3p

Organism: Gallus gallus
Source: miRDB v6.0
Method: targets predicted by MirTarget, scored from 50 to 100; a score above 80 is most likely real

Predicted targets, score 80 to 90 (5):
- CBP8F1A (corneous beta protein family 8 subfamily F member 1A)
- GPR149 (G protein-coupled receptor 149)
- CBP8F1F (corneous beta protein family 8 subfamily F member 1F)
- PSMD11 (proteasome 26S subunit, non-ATPase 11)
- ATP9B (ATPase phospholipid transporting 9B (putative))

Transcript models since retired from RefSeq, score 80 or more (3):
XM_015291648, XM_015291646, XM_015288082
